GOCC_G_PROTEIN_COUPLED_RECEPTOR_DIMERIC_COMPLEX
Homo sapiens, MSigDB 2026.2.Hs, GO cellular component

G protein-coupled receptor dimeric complex

Exact source: GO:0038037

Members (9):
- CALCRL (calcitonin receptor like receptor)
- GABBR1 (gamma-aminobutyric acid type B receptor subunit 1)
- GABBR2 (gamma-aminobutyric acid type B receptor subunit 2)
- GPR156 (G protein-coupled receptor 156)
- GRM1 (glutamate metabotropic receptor 1)
- RAMP2 (receptor activity modifying protein 2)
- RAMP3 (receptor activity modifying protein 3)
- TAS1R2 (taste 1 receptor member 2)
- TAS1R3 (taste 1 receptor member 3)
